Gene set: MP:0003243 abnormal dopaminergic neuron morphology
Species: Mus musculus
Database: Enrichr library MGI Mammalian Phenotype 2017
Set type: genes associated with a phenotype

Genes (10):
Spr Otp Pink1 Slc18a2 Lmx1b Vps35 Dscam Ntrk2 Hprt1 Slc6a3
